# positive regulation of receptor-mediated endocytosis

Organism: Homo sapiens
Source: Gene Ontology annotations
Aspect: biological process
Evidence codes: IBA biological aspect of ancestor; IDA direct assay; IEA electronic annotation; IGI genetic interaction; IMP mutant phenotype; ISS sequence or structural similarity; TAS traceable author statement

Any process that activates or increases the frequency, rate or extent of receptor mediated endocytosis, the uptake of external materials by cells, utilizing receptors to ensure specificity of transport.

Genes annotated directly (20):
- LDLRAP1 (low density lipoprotein receptor adaptor protein 1): involved in, IMP PMID:15166224
- HFE (homeostatic iron regulator): involved in, IGI with TF, B2M, UniProtKB:Q07891, TFR2 PMID:18353247
- RAB21 (RAB21, member RAS oncogene family): involved in, IMP (has input TF; has input EGF) PMID:15561770
- CCL21 (C-C motif chemokine ligand 21): involved in, ISS
- HIP1 (huntingtin interacting protein 1): involved in, IMP PMID:11532990; IMP PMID:11577110; IEA
- APOA5 (apolipoprotein A5): involved in, TAS PMID:18635818
- TF (transferrin): involved in, IDA PMID:12704209; IGI with UniProtKB:Q07891, TFR2 PMID:18353247
- BICD1 (BICD cargo adaptor 1): involved in, IMP PMID:20164183; IBA
- CLU (clusterin): involved in, IGI with UniProtKB:C0HL13 (has input APP; has input CLU; has input protein-containing complex) PMID:9228033; ISS
- SGIP1 (SH3GL interacting endocytic adaptor 1): involved in, ISS
- PPT1 (palmitoyl-protein thioesterase 1): involved in, IMP PMID:16542649
- B2M (beta-2-microglobulin): involved in, IGI with TF, UniProtKB:Q07891, HFE, TFR2 PMID:18353247
- H1-1 (H1.1 linker histone, cluster member): involved in, IEA
- CCL19 (C-C motif chemokine ligand 19): involved in, ISS
- VTN (vitronectin): involved in, IDA PMID:8626514
- CCR7 (C-C motif chemokine receptor 7): involved in, ISS; IEA
- SERPINE1 (serpin family E member 1): involved in, IDA PMID:8626514
- CBL (Cbl proto-oncogene): involved in, IMP PMID:15465819; IMP PMID:25178484
- C3 (complement C3): involved in, ISS (has input amyloid-beta complex; has input APP; occurs in microglial cell; part of amyloid-beta clearance); IEA
- IL4 (interleukin 4): involved in, ISS (occurs in microglial cell; has input ComplexPortal:CPX-1134; occurs in microglial cell; has input ComplexPortal:CPX-1070)

Further genes annotated to more specific terms (33):
- TBC1D5 (TBC1 domain family member 5)
- NTF3 (neurotrophin 3)
- WASL (WASP like actin nucleation promoting factor)
- SFRP4 (secreted frizzled related protein 4)
- APP (amyloid beta precursor protein)
- CD63 (CD63 molecule)
- ANXA2 (annexin A2)
- SYK (spleen associated tyrosine kinase)
- GREM1 (gremlin 1, DAN family BMP antagonist)
- DTNBP1 (dystrobrevin binding protein 1)
- FMR1 (fragile X messenger ribonucleoprotein 1)
- DGKD (diacylglycerol kinase delta)
- ATAD1 (ATPase family AAA domain containing 1)
- WNT3A (Wnt family member 3A)
- APELA (apelin receptor early endogenous ligand)
- EGF (epidermal growth factor)
- AHI1 (Abelson helper integration site 1)
- PICK1 (protein interacting with PRKCA 1)
- ANGPT1 (angiopoietin 1)
- ARRB1 (arrestin beta 1)
- HAMP (hepcidin antimicrobial peptide)
- PLCG2 (phospholipase C gamma 2)
- DRD2 (dopamine receptor D2)
- ARRB2 (arrestin beta 2)
- DAB2 (DAB adaptor protein 2)
- VEGFA (vascular endothelial growth factor A)
- APLNR (apelin receptor)
- APLN (apelin)
- MAGI2 (membrane associated guanylate kinase, WW and PDZ domain containing 2)
- PCSK9 (proprotein convertase subtilisin/kexin type 9)
- AP2M1 (adaptor related protein complex 2 subunit mu 1)
- SELE (selectin E)
- INSR (insulin receptor)

Identifier: GO:0048260
Synonyms: positive regulation of receptor mediated endocytosis; up regulation of receptor mediated endocytosis; up-regulation of receptor mediated endocytosis; upregulation of receptor mediated endocytosis
Parent terms: is a positive regulation of endocytosis; is a regulation of receptor-mediated endocytosis
Regulates: positively regulates receptor-mediated endocytosis
Child terms with annotated genes: positive regulation of receptor internalization (29); positive regulation of receptor-mediated endocytosis involved in cholesterol transport (2); positive regulation of clathrin-dependent endocytosis (3)
